Transcription factor: ATF5 (activating transcription factor 5)
Species: Homo sapiens
Database: ChEA3 tissue library, breast
Content: genes co-expressed with the factor in samples of this tissue

Co-expressed genes (300):
AKT1S1, F12, APOC1, ARL6IP4, RPL12P21, HIGD2A, MYPOP, RP11-538P18.1, SOX12, DGCR6L, ISOC2, RP11-313E4.1, KHK, NUDT16L1, STUB1, FAM174C, JOSD2, PIK3R2, MRPS34, ANGPTL6, RP11-272G22.2, PPDPF, RP11-229A12.2, MRPL12, NDUFB10,
CTC-260E6.2, KDM8, SERPINA7, PROC, RTL8A, MAT1A, UGT1A3, ATP5MC2, STRA13, RP11-147K6.2, GSK3A, DCXR, ASL, GNB2, METTL1, TSR3, H2AX, RPL36AP6, ATP5F1D, CFHR2, VTN, APOA1, APOC3, TTR, CYP2C8,
GC, URM1, ALB, SERPINC1, RP11-85G20.2, RP4-608O15.3, APCS, ALDOB, AMBP, PAH, CFHR5, APOA5, AF131215.1, AHSG, MSRB1, GFER, KLKB1, APOH, AADAC, RP11-468N14.3, F13B, RPL7P5, BAAT, SLCO1B1, MLST8,
CHLSN, PTP4A1P2, AFM, SLC22A7, CPB2, MAZ, MBL2, ZNHIT2, GCGR, MCRS1, CFHR4, HSD17B6, PDAP1, ASPDH, ITIH2, CHCHD5, APOB, C8A, HAO1, SLC25A10, C9, ADH1A, ZNF524, SLC2A2, CTB-85P21.1,
HGFAC, SOCS1, C8B, FGA, UGT1A4, FGL1, MTND4P20, EDF1, FETUB, KNG1, TRMT61A, SLC25A39, F11, F2, UGT1A9, APOA4, UGT2B10, HAO2, LDOC1, OTC, SLC22A1, COA4, NHP2, ECI1, SLC25A47,
RPL30P14, IGFALS, AC254560.1, FTCD, PLGLA, CYP3A4, POP7, ANGPTL3, PTMS, GSTA2, PRAP1, MYG1, FAM89B, CHMP1A, PCBP2, SERPINF2, MPG, DNPH1, SERPIND1, CPN1, RP1-81D8.4, EEF1A1P15, FAHD1, AGXT, COPE,
ECHS1, IMP4, PLG, CRYAA, NDUFAF8, UGT2B7, HABP2, CYP2E1, AKR1C4, TARBP2, MZT2B, ITIH1, ZBTB45, CYP2C18, ADH6, SNRNP25, IRX2-DT, ITIH4, HPX, G6PC1, METTL26, GNG13, SLC17A1, NME2, PRCC,
CFHR3, MRPL28, ACOT12, HSPB1, NR1H4, GRINA, C4BPA, GDF2, TMT1B, RTP3, SERPINA11, F9, AC068137.13, BRMS1, DPYS, H1-10, MIF, C6, HP, EMD, MRPS2, INHBC, FABP1, ITIH3, FLYWCH2,
MTTP, ADISSP, PRR13, ARHGDIA, U2AF2, RPL17P20, SDHAF1, FGB, CYP2D6, ANP32BP3, TFR2, PLGLB2, PSMC5, HSPBP1, GNMT, RP11-697N18.1, YDJC, SZRD1, RPS4XP21, BAX, CREB3L3, FGG, RPL34P33, ZDHHC12, SDS,
RPS2P5, ABCB4, BTF3P9, HJV, RPS2, RPS16, TUFM, ZNF593, BHMT, SLX9, CH507-152C13.3, ASGR2, LYSET, SLC38A4, DCTPP1, ADH1C, APOC4-APOC2, CLN6, PKMYT1, TEN1, PRELID1, COX4I1, SCAND1, FBP1, BANF1,
CYP2J2, SAMD1, RPL18, PYM1, PPP4C, APOF, HRG, SLC25A38, NT5C, NOB1, ATP6V0C, APOM, RPUSD1, F8A1, CENPB, APRT, APOA2, NDUFB11, PAGR1, HNRNPAB, GAMT, CYP4A11, BCL2L12, SERTAD3, SPATA2L,
LAMTOR4, METRN, ZNF787, NAA10, STARD10, RP11-28P17.3, DNPEP, GALK1, RP11-407N17.3, ALKBH7, ZNF511, ALKBH2, CTU2, EEF2KMT, NDUFB7, RPS3AP22, ADRM1, CYP2A13, RPS25, RRS1, PYCR3, PON1, SF3B4, UBE2NL, RAB1B
